Kinase: SIK1 (salt inducible kinase 1)
Species: Homo sapiens
Database: KEA3, STRING library
Content: functional partners from STRING

Associated proteins (427):
AANAT, ABRA, ACAA1, ACSF2, AKAP1, AKT1, AKT2, AKT3, ALB, ALK, ANKRD2, ANKRD34C, ARC, ARL10, ARL4D, ARMH3, ARSJ, ATF1, ATF2, ATF3, ATIC, ATM, ATP11A, ATP1A1, ATP1A4,
ATP1B1, ATP2A3, ATP7A, AVPI1, B3GAT2, B3GNT7, BDH1, BDNF, BHLHE40, BHLHE41, BMAL1, BRCA2, BRSK1, BRSK2, BTG2, BTRC, C9orf40, CAB39, CALHM1, CALR, CAMKK2, CASP3, CASTOR2, CBFA2T3, CCDC116,
CCND1, CD2, CDH1, CDK5R1, CDKN1A, CDKN2A, CEBPB, CFAP298, CIART, CIMIP2B, CIT, CLEC16A, CLOCK, COL28A1, COPS6, CPA6, CREB1, CREBBP, CREM, CRH, CRIM1, CRISPLD1, CRP, CRTC1, CRTC2,
CRTC3, CRY1, CRY2, CSRNP1, CST5, CST8, CXCL8, CYP11A1, CYP11B1, CYP11B2, DDX3X, DIO2, DIPK1C, DIXDC1, DMBX1, DMTF1, DPYS, DUSP1, DUSP12, DUSP14, DUSP2, DUSP4, DUSP5, DUSP6, DYRK1A,
E2F3, EDEM3, EEF2K, EGF, EGFR, EGR1, EGR2, EGR3, EIF1AX, EIF4A1, ENO2, EP300, EPHA1, EPHB3, ERRFI1, ESR1, ETV3, EWSR1, EZR, F2, FAT1, FBL, FBXL3, FBXW11, FITM1,
FN1, FOS, FOSB, FOSL1, FOXO1, FOXO3, G6PC1, GAB2, GAB3, GADD45B, GADD45G, GAPDH, GAST, GCG, GIMAP8, GINS2, GINS4, H3-7, HAP1, HBEGF, HDAC1, HDAC10, HDAC4, HDAC5, HDAC6,
HDAC7, HDAC9, HIVEP3, HMGN1, HMOX2, HOOK2, HRAS, HSF2BP, HSP90AA1, HSPB1, HSPB2, HSPB3, HUNK, ICA1, ICA1L, IER2, IFFO2, IFIH1, IL10, IL16, IL2, IL6, ILK, INAVA, INS,
INSIG1, IPO7, IQUB, IRS1, IRS2, ISYNA1, ITGB6, ITPKB, JUN, JUNB, KANSL3, KARS1, KAT2A, KAT2B, KCNJ11, KCTD11, KIF6, KIZ, KLF10, KLF13, KLF6, KLHL30, KRAS, LATS1, LATS2,
LAX1, LCAT, LIPE, LST1, LYPD3, MAFF, MAP2, MAP2K1, MAP2K3, MAP2K7, MAP3K7, MAP3K8, MAP4, MAPK1, MAPK14, MAPK3, MAPK8, MAPT, MARK4, MCM2, MCM7, MDFIC, MED12, MEF2C, MELK,
MGAM, MIB1, MIB2, MICAL2, MIDN, MKKS, MPDU1, MTDH, MTMR14, MTOR, MTUS2, MYC, MYH6, MYOD1, NAB2, NALCN, NDST2, NEK11, NF1, NF2, NFAT5, NFIL3, NFKBIA, NGF, NOCT,
NOP58, NOTCH1, NPAS4, NR3C1, NR4A1, NR4A2, NR4A3, NRIP1, NUAK1, NUAK2, OSBP2, PABPC1L2A, PABPC1L2B, PACSIN1, PARD3, PASK, PCK2, PDE4A, PDE4D, PDE5A, PDE7A, PDE8A, PDIA3, PDYN, PENK,
PER1, PER2, PIK3CA, PJA2, PLCD3, PLEKHB1, PLEKHO1, PLXND1, POLE, POMC, PPARG, PPARGC1A, PPM1F, PPME1, PRKAA1, PRKACA, PRKD1, PRTFDC1, PTEN, PTGS2, PTPA, PTS, PYGB, QPCT, RAP1GAP2,
RAPGEF3, RAPGEF4, RAPGEFL1, RASD1, RASL11B, RELA, RFK, RGS2, RGS20, RIPK4, RNF187, RNF2, RPS27A, RPS6KA1, RPS6KA2, RPS6KA3, RPS6KA4, RPS6KA5, RPTOR, SAP30BP, SAV1, SCARB1, SCYL1, SDR39U1, SENP5,
SETD2, SFN, SIK2, SIK3, SIPA1, SIRT1, SLC25A12, SLC25A13, SLC35G5, SLC38A6, SLK, SMARCA4, SMARCC1, SMARCC2, SMURF2, SNRK, SOS2, SPMIP9, SPRED1, SPRED2, SRC, SREBF1, SRF, SRL, SRP19,
SRPK3, SRSF6, SST, STAR, STAT3, STEAP1B, STK11, STRADA, STRADB, TAB2, TAC1, TACR3, TAOK1, TAOK2, TAOK3, TAX1BP3, TBC1D10C, TBL1X, TCF20, TCF7L1, TERT, TFF1, THAP12, TIMM10, TIMM23,
TIMM23B, TIPARP, TLR4, TMEM131, TMEM248, TMPRSS6, TMT1B, TNF, TP53, TPH1, TRAK1, TRAK2, TRAM2, TRIB1, TRMT1L, TSC2, TSC22D4, TWIST1, UBASH3B, UBE2E1, UHMK1, UPF1, UPF3B, UPP2, USP27X,
USP47, VAPA, VEGFA, VIL1, WDFY2, WDR64, WDR75, WDTC1, YAP1, YWHAB, YWHAE, YWHAG, YWHAH, YWHAQ, YWHAZ, ZBTB24, ZFP36, ZFP36L1, ZNF205, ZNF275, ZNF30, ZNF316, ZNF354A, ZNF655, ZNF718,
ZNF721, ZNFX1
